Organism: Homo sapiens
Source: miEAA, miRPathDB GO Biological process mature

microRNAs (1):
hsa-miR-1-3p

microRNA set: cytoplasmic sequestering of NF-kappaB
